Staphylococcus epidermidis ATCC 12228: curated Gene Ontology annotations
Source: UniProt-GOA
Evidence codes: EXP inferred from experiment; ISS sequence or structural similarity

cell septum (cellular component, GO:0030428)
- lyrA (Lysostaphin resistance protein A): located in, ISS

cytoplasm (cellular component, GO:0005737)
- dnaN (Beta sliding clamp): located in, ISS
- pflB (Formate acetyltransferase): located in, ISS
- glnA (Glutamine synthetase): located in, ISS
- ahpC (Alkyl hydroperoxide reductase C): located in, ISS

cytosol (cellular component, GO:0005829)
- ald (Alanine dehydrogenase): located in, ISS

plasma membrane (cellular component, GO:0005886)
- ltaA (Proton-coupled antiporter flippase LtaA): located in, ISS
- lacE (PTS system lactose-specific EIICB component): located in, ISS
- lyrA: located in, ISS
- SE_0635 (Type II NADH:quinone oxidoreductase): located in, ISS
- glcP (Glucose transporter GlcP): located in, EXP PMID:24127585

(S)-2-(5-amino-1-(5-phospho-D-ribosyl)imidazole-4-carboxamido) succinate lyase (fumarate-forming) activity (molecular function, GO:0070626)
- purB (Adenylosuccinate lyase): enables, ISS

2-methylisocitrate dehydratase activity (molecular function, GO:0047456)
- acnA (Aconitate hydratase A): enables, ISS

3'-5' DNA helicase activity (molecular function, GO:0043138)
- recG (ATP-dependent DNA helicase RecG): enables, ISS

3-oxoacyl-[acyl-carrier-protein] reductase (NADPH) activity (molecular function, GO:0004316)
- fabG (3-oxoacyl-[acyl-carrier-protein] reductase FabG): enables, ISS

4 iron, 4 sulfur cluster binding (molecular function, GO:0051539)
- acnA: enables, ISS

ATP hydrolysis activity (molecular function, GO:0016887)
- recG: enables, ISS

ATP-dependent diacylglycerol kinase activity (molecular function, GO:0004143)
- dagK (Diacylglycerol kinase): enables, ISS

D-alanine:2-oxoglutarate transaminase activity (molecular function, GO:0047810)
- dat (D-alanine aminotransferase): enables, ISS

L-alanine dehydrogenase (NAD+) activity (molecular function, GO:0000286)
- ald: enables, ISS

N6-(1,2-dicarboxyethyl)AMP AMP-lyase (fumarate-forming) activity (molecular function, GO:0004018)
- purB: enables, ISS

NAD binding (molecular function, GO:0051287)
- gapA2 (Glyceraldehyde-3-phosphate dehydrogenase 2): enables, ISS
- gapA1 (Glyceraldehyde-3-phosphate dehydrogenase 1): enables, ISS

NADH dehydrogenase (quinone) (non-electrogenic) activity (molecular function, GO:0050136)
- SE_0635: enables, ISS

NADH-dependent peroxiredoxin activity (molecular function, GO:0102039)
- ahpC: enables, ISS

NADP binding (molecular function, GO:0050661)
- fabG: enables, ISS

S-methyl-5-thioadenosine phosphorylase activity (molecular function, GO:0017061)
- pgeF (Peptidoglycan editing factor PgeF): enables, ISS

aconitate hydratase activity (molecular function, GO:0003994)
- acnA: enables, ISS

adenosine deaminase activity (molecular function, GO:0004000)
- pgeF: enables, ISS

dihydrolipoyllysine-residue succinyltransferase activity (molecular function, GO:0004149)
- odhB (Dihydrolipoyllysine-residue succinyltransferase component of 2-oxoglutarate dehydrogenase complex): enables, ISS

formate C-acetyltransferase activity (molecular function, GO:0008861)
- pflB: enables, ISS

glutamine synthetase activity (molecular function, GO:0004356)
- glnA: enables, ISS

glyceraldehyde-3-phosphate dehydrogenase (NAD+) (phosphorylating) activity (molecular function, GO:0004365)
- gapA2: enables, ISS
- gapA1: enables, ISS

glycerol kinase activity (molecular function, GO:0004370)
- glpK (Glycerol kinase): enables, ISS

glycine-tRNA ligase activity (molecular function, GO:0004820)
- glyQS (Glycine--tRNA ligase): enables, ISS

guanine phosphoribosyltransferase activity (molecular function, GO:0052657)
- hpt (Hypoxanthine-guanine phosphoribosyltransferase): enables, ISS

hypoxanthine phosphoribosyltransferase activity (molecular function, GO:0004422)
- hpt: enables, ISS

isocitrate dehydrogenase (NADP+) activity (molecular function, GO:0004450)
- icd (Isocitrate dehydrogenase [NADP]): enables, ISS

mRNA 3'-UTR binding (molecular function, GO:0003730)
- acnA: enables, ISS

mRNA binding (molecular function, GO:0003729)
- acnA: enables, ISS

manganese ion binding (molecular function, GO:0030145)
- SE_1424 (Putative dipeptidase SE_1424): enables, ISS

mercury (II) reductase (NADP+) activity (molecular function, GO:0016152)
- merA (Mercuric reductase): enables, ISS

phosphatidate cytidylyltransferase activity (molecular function, GO:0004605)
- cdsA (Phosphatidate cytidylyltransferase): enables, ISS

phosphoenolpyruvate-protein phosphotransferase activity (molecular function, GO:0008965)
- ptsI (Phosphoenolpyruvate-protein phosphotransferase): enables, ISS

proline:sodium symporter activity (molecular function, GO:0005298)
- putP (Sodium/proline symporter): enables, ISS

protein dimerization activity (molecular function, GO:0046983)
- glyQS: enables, ISS

protein histidine kinase activity (molecular function, GO:0004673)
- walK (Sensor protein kinase WalK): enables, ISS

pyridoxal phosphate binding (molecular function, GO:0030170)
- dat: enables, ISS

succinyl-diaminopimelate desuccinylase activity (molecular function, GO:0009014)
- dapE (Succinyl-diaminopimelate desuccinylase): enables, ISS

tRNA dihydrouridine synthase activity (molecular function, GO:0017150)
- dus (Probable tRNA-dihydrouridine synthase): enables, ISS

thiaminase activity (molecular function, GO:0050334)
- tenA (Aminopyrimidine aminohydrolase): enables, ISS

zinc ion binding (molecular function, GO:0008270)
- dapE: enables, ISS
- SE_1424: NOT enables, ISS

D-amino acid catabolic process (biological process, GO:0019478)
- dat: involved in, ISS

L-alanine catabolic process (biological process, GO:0042853)
- ald: involved in, ISS

L-lysine biosynthetic process (biological process, GO:0009085)
- dapE: involved in, ISS

L-threonine metabolic process (biological process, GO:0006566)
- ilvA (L-threonine dehydratase biosynthetic IlvA): involved in, ISS

cell redox homeostasis (biological process, GO:0045454)
- SE_1195 (Bacilliredoxin SE_1195): involved in, ISS
- SE_1123 (Bacilliredoxin SE_1123): involved in, ISS

fatty acid elongation (biological process, GO:0030497)
- fabG: involved in, ISS

glycerol metabolic process (biological process, GO:0006071)
- glpK: involved in, ISS

obsolete D-amino acid biosynthetic process (biological process, GO:0046437)
- dat: involved in, ISS

propionate catabolic process (biological process, GO:0019543)
- acnA: involved in, ISS

tricarboxylic acid cycle (biological process, GO:0006099)
- acnA: involved in, ISS
